Relations of Homo sapiens HSD17B4 in MSigDB transcription factor motif sets, through Pathway Commons

HSD17B4 has its expression controlled by STAT1.